# protein localization to nuclear envelope

Organism: Homo sapiens
Source: Gene Ontology annotations
Aspect: biological process
Evidence codes: IBA biological aspect of ancestor; IDA direct assay; IMP mutant phenotype

A process in which a protein is transported to, or maintained at, a location within a nuclear envelope.

Genes annotated directly (7):
- INTS13 (integrator complex subunit 13): acts upstream of or within, IMP PMID:23097494
- LMNA (lamin A/C): involved in, IBA
- LMNB1 (lamin B1): involved in, IBA
- LMNB2 (lamin B2): involved in, IBA
- MAJIN (membrane anchored junction protein): acts upstream of or within, IDA (has input TERB2) PMID:30718482
- TMEM201 (transmembrane protein 201): involved in, IDA PMID:27541860
- TOR1AIP2 (torsin 1A interacting protein 2): involved in, IDA PMID:19339278

Further genes annotated to more specific terms (5):
GRM5, NUP155, NUP54, NUTF2, TMEM147

Identifier: GO:0090435
Synonyms: protein localization in nuclear envelope
Parent terms: is a protein localization to nucleus
Child terms with annotated genes: protein localization to nuclear inner membrane (4); protein localization to nuclear pore (1)
